# U12-type precatalytic spliceosome

Organism: Macaca mulatta
Source: Gene Ontology annotations
Aspect: cellular component
Evidence codes: IEA electronic annotation

A spliceosomal complex that is formed by the recruitment of the preassembled U4atac/U6atac.U5 tri-snRNP to the U12-type prespliceosome. Although all 5 snRNPs are present, the precatalytic spliceosome is catalytically inactive. The precatalytic spliceosome includes many proteins in addition to those found in the U11, U12 and U4atac/U6atac.U5 snRNPs.

Genes annotated directly: part of, IEA (28):
CENATAC, DDX23, EFTUD2, LOC719351, PHF5A, PRP4K, PRPF3, PRPF31, PRPF4, PRPF8, SART1, SCNM1, SF3B1, SF3B2, SF3B3, SF3B4, SF3B6, SNRNP200, SNRNP35, SNRNP40, SNRNP48, SNRPB, SNRPD1, SNRPD2, SNRPG,
SNU13, TXNL4B, USP39

Identifier: GO:0071016
Synonyms: minor precatalytic spliceosome
Parent terms: is a U12-type spliceosomal complex; is a precatalytic spliceosome
